Organism: Homo sapiens
Source: miEAA, miRWalk GO mature

microRNAs (1):
- hsa-miR-335-5p

microRNA set: GO0009972 cytidine deamination
